Organism: Homo sapiens
Source: Enrichr library MAGMA Drugs and Diseases
Set type: genes mapped to variants associated with a trait
Resource: https://github.com/nybell/drugsets/tree/main/DATA/GENESETS

Genes (13):
- ADRA1A (adrenoceptor alpha 1A)
- ADRA1B (adrenoceptor alpha 1B)
- ADRA1D (adrenoceptor alpha 1D)
- ADRA2A (adrenoceptor alpha 2A)
- ADRA2B (adrenoceptor alpha 2B)
- ADRA2C (adrenoceptor alpha 2C)
- AOC3 (amine oxidase copper containing 3)
- CYP2C19 (cytochrome P450 family 2 subfamily C member 19)
- CYP2C9 (cytochrome P450 family 2 subfamily C member 9)
- CYP2D6 (cytochrome P450 family 2 subfamily D member 6 (gene/pseudogene))
- GNB3 (G protein subunit beta 3)
- PRL (prolactin)
- SLC22A1 (solute carrier family 22 member 1)

Gene list: ATC Code C02A
